Gene list: mammary gland
Species: Homo sapiens
Database: Harmonizome dataset TISSUES Curated Tissue Protein Expression Evidence Scores
Description: The specialized accessory gland of the skin of female mammals that secretes milk. In the human female, it is a compound tubuloalveolar gland composed of 15 to 25 lobes arranged radially about the nipple and separated by connective and adipose tissue, each lobe having its own excretory (lactiferous) duct opening on the nipple. The lobes are subdivided into lobules, with the alveolar ducts and alveoli being the secretory portion of the gland. (BRENDA Tissue and Enzyme Source Ontology, BTO_0000817)
Set type: tissue
Association: protein-tissue associations by integrating evidence from manual literature curation
Measurement: association by literature curation

Genes (442):
A1BG, AACS, ABCC11, ACACA, ACADSB, ACTG2, ACTR6, ACVR2A, ACYP1, ADAM11, ADK, AFG2B, AGR2, AHSG, AKR1D1, AMPH, ANKFY1, ANKRD17, APCDD1L, AQR, ARHGAP8, ARL2BP, ARL8A, ARMC10, ATG16L1,
ATP11B, ATP2C1, ATP6V1H, ATP8B2, ATXN3, AURKA, AZGP1, B3GALNT2, BACC1, BAG1, BECN1, BFSP1, BICDL1, BIN2, BIRC5, BRCA1, BRME1, BTC, BTN1A1, BTN3A3, C14orf93, C1orf115, C4A, C4B, CALCOCO2,
CALML4, CANT1, CARS2, CBR1, CCDC107, CCNG1, CCNI2, CCPG1, CD320, CD36, CD59, CDC42EP1, CDK5R1, CDK7, CDKN2C, CEL, CEP57, CHAD, CHEK2, CHRDL2, CIP2A, CLCN7, CLDN7, CLEC3A, CLMN,
CLU, CMC2, CMYA5, CNOT11, CNOT4, COA3, COG7, COL9A1, COMMD4, COPS7A, COQ10A, COQ8A, COQ8B, CRISPLD2, CSN1S1, CSN2, CSN3, CTNNBL1, CTTN, CXCL16, CYB561, CYP2A6, CYP2C8, CYP2C9, CYP2U1,
CYP4Z1, CYREN, CYTIP, DAZAP2, DBNL, DCT, DCTN5, DDX19B, DEAF1, DEPTOR, DFFA, DIPK2B, DIXDC1, DLG4, DOC2A, DOK7, DONSON, DSEL, DUSP5, DYSF, E2F8, EDARADD, EEPD1, EIF4E2, EPN1,
ERGIC3, ESCO1, ESF1, ESR1, ESR2, ESRP1, EXOC2, EXOC7, EXOSC2, F2, FABP3, FABP7, FASTKD1, FBH1, FBXW2, FGB, FGFR2, FGFR4, FGG, FGGY, FN3KRP, FOLR1, FOXA1, FUT7, FXYD3,
GAL3ST4, GALNT6, GGA2, GGT6, GHDC, GLRX2, GLYCAM1, GNAI2, GOLGA7, GPR157, GRPR, GSDMD, GSDME, GSTK1, HACL1, HCFC1, HCFC1R1, HDAC2, HHEX, HM13, HMGA1, HMMR, HP, HPN, HPX,
HSPA9, IFT22, IGHA2, IL22RA2, ITIH5, ITPRID2, JARID2, JCHAIN, KCNJ11, KCTD17, KIF15, KLC2, KLK12, KMT5B, KRT16, KRT19, LALBA, LAMP1, LDAF1, LGALS3BP, LGR6, LIMS2, LIN7A, LMCD1, LPL,
LPO, LRG1, LRRC26, LSM14A, LTF, LY6E, LYZ, MAGED2, MAGI3, MARVELD3, MAX, MCL1, MEOX1, MFGE8, MIMS2, MLPH, MLST8, MMP19, MPP7, MRC1, MRPL17, MRPL20, MRPL41, MTA1, MTA2,
MTFMT, MTPAP, MUC15, MUC4, MUCL1, MYO18A, NADSYN1, NAGPA, NAT10, NBPF1, NBPF10, NBPF11, NBPF12, NBPF15, NBPF9, NCAPD2, NEK2, NEK4, NEU3, NEU4, NOD1, NOD2, NPHP3, NR1H2, NR2F2,
NRIP1, NRP1, NRP2, NUDT1, NUTF2, OASL, OAZ3, ORAI1, OSGIN1, OVOL2, PARM1, PARP10, PARP9, PARVA, PCBP2, PDLIM7, PDZRN4, PES1, PFDN6, PGAP1, PGAP2, PGLYRP2, PHB1, PIGM, PIGR,
PIK3C2B, PIK3C2G, PIK3IP1, PIP, PKD2, PLAGL1, PLD3, PLEKHA8, PLG, PLPP6, PODNL1, POLL, POP5, PPP1R14C, PREX2, PRKAA1, PRL, PRPF31, PRRC2C, PSAP, PSME4, PTGES, PTP4A2, PTPN6, PTPRR,
PTPRU, PUS1, QARS, QRSL1, RAB27A, RAB34, RAB4B, RABEP2, RABEPK, RABGAP1, RBM22, RBMX, RBMXL1, RCAN1, RCC1, RDH5, RNF128, RNF135, RNF20, RNF40, ROPN1B, RPL10, RPL30, RPL7, RPP14,
RPS19BP1, RPUSD4, RUVBL2, S1PR5, SCD, SCPEP1, SDC1, SDHC, SDR42E1, SEBOX, SEC62, SELENOT, SEPHS1, SEPTIN1, SERINC2, SERPINB5, SFXN1, SGK3, SGO1, SHC1, SHMT1, SIGMAR1, SIK3, SLAMF8, SLC16A11,
SLC24A5, SLC25A4, SLC35C1, SLC44A4, SLC52A3, SLC61A1, SLC6A14, SLCO1B1, SMC5, SMPD4, SNAI1, SNTB2, SNX29, SORT1, SPDEF, SPHK1, SPIN2B, SPINT1, SPP1, SPTSSB, SREK1, SRP68, ST14, ST6GALNAC2, STAG3L1,
STAG3L2, STAG3L3, STAP2, SUCLG2, SUCO, SUN1, SVEP1, SYTL2, TBC1D10A, TBC1D16, TBC1D17, TBX6, TCTN1, TDO2, TFAP2C, THSD4, TIGD5, TIMM8B, TLE1, TMEM116, TMEM198, TMEM256, TMEM51, TMTC1, TNC,
TPD52L2, TPRG1, TRADD, TRIM16, TSPAN17, TUBB6, TUBD1, TUBG2, TXNRD1, UBOX5, UBR4, UBTD2, UCK1, UFM1, UGT2B15, USE1, USP46, UXT, VEGFA, WDR1, WNT2B, WNT3A, WNT4, WNT7A, WNT7B,
XDH, XYLB, ZBTB45, ZC3HC1, ZCCHC7, ZDHHC12, ZFYVE1, ZNF146, ZNF394, ZNF467, ZNF485, ZNF574, ZNF668, ZNF696, ZNHIT3, ZNHIT6, ZSCAN32
